Gene set: GOBP_CELLULAR_RESPONSE_TO_ALDEHYDE
Species: Homo sapiens
Database: MSigDB 2026.2.Hs, GO biological process
Description: cellular response to aldehyde
Exact source: GO:0110096

Members (24):
TGFB1, SCNN1G, RDH11, TIMP1, SCNN1D, HCN2, ALDH2, PNKD, ACTG2, ESD, ADH5, SCNN1A, COL1A1, RDH12, AKR1A1, ALDH1A1, ALDH3A1, AKR1B10, ADH4, SCNN1B, GATD1, AIFM1, HAGH, PARK7
